# PMC5463089 F2

Organism: Homo sapiens
Source: Enrichr library PFOCR Pathways 2023
Set type: genes read from a pathway figure of a published paper
Resource: https://pfocr.wikipathways.org/

Genes (11):
- BRAF (B-Raf proto-oncogene, serine/threonine kinase)
- CDKN2A (cyclin dependent kinase inhibitor 2A)
- FBXO4 (F-box protein 4)
- HIF1A (hypoxia inducible factor 1 subunit alpha)
- MDM2 (MDM2 proto-oncogene)
- MITF (melanocyte inducing transcription factor)
- SKP2 (S-phase kinase associated protein 2)
- SUMO1 (small ubiquitin like modifier 1)
- SUMO2 (small ubiquitin like modifier 2)
- TRPM1 (transient receptor potential cation channel subfamily M member 1)
- USP13 (ubiquitin specific peptidase 13)

Study: PMC5463089
